GO term: positive regulation of vasculature development
Species: Homo sapiens
Database: Gene Ontology annotations
Description: Any process that activates or increases the frequency, rate or extent of vasculature development.
Identifier: GO:1904018
Synonyms: up regulation of vasculature development; up-regulation of vasculature development; upregulation of vasculature development
Parent terms: is a positive regulation of developmental process; is a positive regulation of multicellular organismal process; is a regulation of vasculature development
Regulates: positively regulates vasculature development
Child terms with annotated genes: positive regulation of angiogenesis (183)
Aspect: biological process
Evidence codes: IDA direct assay; IMP mutant phenotype; ISS sequence or structural similarity

Genes annotated directly (5):
- CXCL12 (C-X-C motif chemokine ligand 12): involved in, IMP PMID:27693460
- CXCR4 (C-X-C motif chemokine receptor 4): involved in, IMP PMID:27693460
- MIR126 (microRNA 126): involved in, ISS (occurs in heart)
- TGFB1 (transforming growth factor beta 1): involved in, IDA PMID:27693460
- TGFBR1 (transforming growth factor beta receptor 1): involved in, IMP PMID:27693460

Further genes annotated to more specific terms (182):
ABL1, ADAM12, ADM, ADM2, AGGF1, AGO2, AKT3, ANGPT2, ANGPT4, ANGPTL3, ANGPTL4, ANXA3, APELA, APLNR, AQP1, BMPER, BRCA1, BTG1, C3, C3AR1, C5, C5AR1, CAMP, CCBE1, CCL11,
CCL24, CCR3, CD34, CD40, CDH5, CHI3L1, CHRNA7, CLIC3, CMA1, CTNNB1, CXCL8, CXCR3, CYBB, CYP1B1, DDAH1, DLL1, DSG2, ECM1, EMC10, EMILIN1, EMILIN2, EMP2, EPHA1, ETS1, F3,
FGF1, FGF18, FGF2, FLT1, FOXC2, FUT1, GAB1, GATA2, GATA4, GATA6, GDF2, GHRL, GHSR, GREM1, GRN, HIF1A, HIPK1, HIPK2, HK2, HMGA2, HMGB1, HMOX1, HPSE, HSPB1, HSPB6,
HTN1, HYAL1, IL10, IL1A, IL1B, ISL1, ITGA5, ITGAX, ITGB1, ITGB2, ITGB3, ITGB8, JAK1, JCAD, JMJD8, JUP, KDR, KLF4, LRG1, MDK, MIR1-1, MIR1224, MIR125A, MIR130A, MIR132,
MIR143, MIR181B1, MIR1908, MIR199A1, MIR199B, MIR20A, MIR21, MIR210, MIR27B, MIR29A, MIR30A, MIR30B, MIR31, MIR378A, MIR451A, MIR92A1, MIR99B, MIRLET7B, MIRLET7G, MTDH, MYDGF, NFE2L2, NINJ1, NODAL, NOS3,
NRP1, NTRK1, PAK4, PDCD6, PDCL3, PDPK1, PIK3CD, PIK3R6, PKM, PLCG1, PRKCA, PRKCB, PRKD1, PRKD2, PTGIS, PTK2B, RAMP2, RAPGEF3, RHOB, RLN2, RRAS, RTN4, RUNX1, S100A1, SASH1,
SEMA5A, SERPINE1, SFRP2, SIRT1, SIRT6, SMAD1, SMOC2, SP1, SPHK1, STIM1, TBXA2R, TEK, TERT, TGM2, THBS1, TIE1, TJP1, TLR3, TMIGD2, TNFSF12, TNN, TWIST1, VASH2, VEGFA, VEGFB,
VEGFC, WNK1, WNT5A, XBP1, ZC3H12A, ZG16B, ZNF304
